# rhythms

Organism: Homo sapiens
Source: Harmonizome dataset GeneRIF Biological Term Annotations
Set type: biological term
Association: gene-biological term associations from literature-supported statements describing functions of genes
Measurement: association by literature curation

Genes (23):
- ADIPOQ (adiponectin, C1Q and collagen domain containing)
- ADORA2A (adenosine A2a receptor)
- ASMT (acetylserotonin O-methyltransferase)
- BMAL1 (basic helix-loop-helix ARNT like 1)
- CLOCK (clock circadian regulator)
- DRD2 (dopamine receptor D2)
- EZH2 (enhancer of zeste 2 polycomb repressive complex 2 subunit)
- F7 (coagulation factor VII)
- HCN4 (hyperpolarization activated cyclic nucleotide gated potassium channel 4)
- HLF (HLF transcription factor, PAR bZIP family member)
- LCN2 (lipocalin 2)
- LEP (leptin)
- MIR182 (microRNA 182)
- MTNR1B (melatonin receptor 1B)
- PER1 (period circadian regulator 1)
- PER2 (period circadian regulator 2)
- PER3 (period circadian regulator 3)
- PROK2 (prokineticin 2)
- PROKR2 (prokineticin receptor 2)
- RFX4 (regulatory factor X4)
- SPR (sepiapterin reductase)
- TFPI (tissue factor pathway inhibitor)
- TNF (tumor necrosis factor)
